Organism: Mus musculus
Source: Gene Ontology annotations
Aspect: biological process
Evidence codes: IMP mutant phenotype

Genes annotated directly (2):
- Itgb1 (integrin beta 1 (fibronectin receptor beta)): acts upstream of or within, IMP (occurs in brain gray matter; occurs in astrocyte) PMID:25716834
- Slc17a8 (solute carrier family 17 (sodium-dependent inorganic phosphate cotransporter), member 8): involved in, IMP PMID:18215623

GO term: positive regulation of glutamate uptake involved in transmission of nerve impulse
Any process that activates, maintains or increases the frequency, rate or extent of the directed movement of L-glutamate into a neuron or glial cell.
Identifier: GO:0051951
Synonyms: positive regulation of glutamate reuptake; positive regulation of glutamate uptake involved in conduction of nerve impulse; up regulation of glutamate uptake during transmission of nerve impulse; up-regulation of glutamate uptake during transmission of nerve impulse; upregulation of glutamate uptake during transmission of nerve impulse
Parent terms: is a positive regulation of L-glutamate import across plasma membrane; is a positive regulation of neurotransmitter uptake; is a regulation of glutamate uptake involved in transmission of nerve impulse
Regulates: positively regulates glutamate reuptake
